Relations of Homo sapiens MSI1 in MSigDB transcription factor motif sets, through Pathway Commons

MSI1 has its expression controlled by E2F1; EGR1; EGR2; EGR3; EGR4; FOXO4; GTF2A1; GTF2A2; GTF3A; HNF4A; JUN; MAZ; NR1H3; PAX4; PPARA; SREBF1; TAL1; TCF3; TCF4; TFDP1; VDR; ZBTB14; ZEB1.